Organism: Homo sapiens
Source: ChEA3, GTEx co-expression library
Content: the 300 genes whose expression follows the factor's most closely across GTEx samples

Co-expressed genes (300):
CD33, CACNA2D4, TYROBP, TBXAS1, SIGLEC9, CSF2RA, CYTH4, PPM1M, RASGRP4, SIRPB2, C5AR2, RIN3, SPI1, HCK, OSCAR, C1orf162, NCF4, LRRC25, CD300C, RGS19, CLEC7A, IL17RA, FCGR2A, ALOX5, FCER1G,
LAIR1, TLR1, LILRA6, MYO1F, LINC02285, PSTPIP1, MILR1, TIPE2, THEMIS2, PELATON, RNASE6, DOK3, LILRB3, SLC15A3, LILRA1, CFP, SIGLEC7, GMFG, PGS1, ITGAM, FGR, VAV1, ARRB2, ADGRE2, RARA-AS1,
CD300LF, IMPDH1, APBB1IP, SENCR, ARHGDIB, IGSF6, CLEC4A, C3AR1, GPSM3, SLC12A9, LILRA2, TLR2, NLRP12, NCF2, ITGB2, WAS, HCLS1, ADAP2, LILRB2, CCR1, BIN2, ARL11, SHKBP1, RHOG, SELPLG,
CKLF, GMIP, TNFSF8, PEAK3, PYGL, MS4A6A, GLIPR2, C19orf38, VSIR, NFE2, S1PR4, PTAFR, TNFRSF10C, S100Z, PIK3R5, BST1, FES, MAP3K3, FUT7, TPK1, FPR1, CARD9, AIF1, ITGAX, FERMT3,
FGD3, SIGLEC14, ARPC1B, AGTRAP, PIK3CG, SIRPB1, ADAM8, MYD88, PRAM1, LINC00937, LAPTM5, ZNF467, C16orf54, FCGR1BP, ARHGAP25, NFAM1, VIM-AS1, NHSL2, RNF149, HRH2, CYBC1, MS4A4E, DOK1, MEFV, STX11,
TREML2, VASP, LST1, FPR2, JAML, SIGLEC5, GNAI2, APOBEC3A, IFITM2, CSF2RB, IRAK3, IFNGR2, SNX20, AP5B1, TLR8, SLA, APOBR, NLRC4, ZDHHC18, FFAR2, NAIP, ABTB1, LILRB4, DPEP2, CYBA,
CCR2, CARD8-AS1, ALOX5AP, GPR141, FLOT2, GAPT, FCGR1A, AOAH, ARHGAP15, TNFSF13B, ICAM3, PILRA, NPL, XPO6, JAK3, CXCR1, IL18RAP, CSF3R, ALPL, GRK6, ARHGAP9, SECTM1, CR1, EMILIN2, IL10RB,
COTL1, NCF4-AS1, ADGRG3, CEACAM4, HK3, CAP1, LITAF, P2RY13, LINC00528, CMTM7, HCG27, TLR4, UNC13D, QTGAL, ST8SIA4, FRAT1, ADGRE5, BMX, CPPED1, NCF1B, GPR65, KCNE1, ST20, PLEKHO2, SLC22A4,
PSMB8-AS1, EVI2B, IFNAR2, NADK, RGL4, TLR5, CLEC4E, PPM1F, RNF166, FRAT2, B9D2, CCND3, TLR6, PLBD1, C3orf86P, SLC11A1, FMNL1, AQP9, TREML3P, H3-3A, IGFLR1, MXD3, ALPK1, PIRAT1, BIN3,
RGS18, PPP1R18, CD53, RAB32, PARVG, LY96, SDCBP, GIMAP2, FAM157A, HBB, PTPRE, DYSF, RENBP, ARHGAP30, DDX60L, CASP4, CDC42SE1, CEACAM21, LILRA5, MSRB1, DENND3, RARA, CST7, SIPA1, HLA-C,
NCF1C, CEACAM3, FYB1, CD300LB, CIDEB, RIPOR2, PROK2, TREM1, TMEM71, PTCRA, RAB43, REM2, TRIM21, GPR132, LCP2, MSL3, PIK3CD-AS1, SMAP2, CXCR2, ADGRE1, ADGRE3, SELL, CASP8, UNC93B1, SP110,
STK17B, SOWAHD, MAPK14, LINC01270, MIIP, RPS6KA1, NFE4, CCNDBP1, NMI, CYBB, CSGALNACT2, PLXNC1, RNF24, ZYX, GCA, PRSS36, LINC01410, DHRS13, SIGLEC10, GP9, PYCARD, C3orf62, GLT1D1, USB1, C5AR1

Transcription factor: VENTX (VENT homeobox)
